ADAM7 (Homo sapiens): relations recorded in curated interaction databases

ADAM7 interacts with ATP2B2 (BioGRID) [PMID 33961781]; ATP2B3 (BioGRID) [PMID 33961781]; AXL (BioGRID) [PMID 33961781]; BTAF1 (BioGRID) [PMID 33961781]; CCT6B (BioGRID) [PMID 33961781]; CMTM8 (BioGRID) [PMID 33961781]; CPT1A (BioGRID) [PMID 33961781]; DDX19B (BioGRID) [PMID 33961781]; EZH2 (BioGRID) [PMID 36517590]; FAS (BioGRID) [PMID 33961781]; HEATR6 (BioGRID) [PMID 33961781]; HKDC1 (BioGRID) [PMID 33961781]; ICAM1 (BioGRID) [PMID 33961781]; IRAK1 (BioGRID) [PMID 33961781]; MAN1B1 (BioGRID) [PMID 33961781]; MTO1 (BioGRID) [PMID 33961781]; MYCBP2 (BioGRID) [PMID 33961781]; NUBPL (BioGRID) [PMID 33961781]; PC (BioGRID) [PMID 33961781]; PPOX (BioGRID) [PMID 33961781]; RHOF (BioGRID) [PMID 33961781]; RIOK3 (BioGRID) [PMID 33961781]; SAMHD1 (BioGRID) [PMID 33961781]; SARDH (BioGRID) [PMID 33961781]; SETX (BioGRID) [PMID 33961781].
ADAM7 interacts with SLC7A11 (BioGRID) [PMID 33961781]; TARS2 (BioGRID) [PMID 33961781]; TBC1D8 (BioGRID) [PMID 33961781]; TSEN2 (BioGRID) [PMID 33961781]; TUBA1A (BioGRID) [PMID 33961781]; TUBB8 (BioGRID) [PMID 33961781]; ZNF146 (BioGRID) [PMID 33961781]; ZNG1B (BioGRID) [PMID 33961781]; ZNG1C (BioGRID) [PMID 33961781].